Organism: Drosophila melanogaster
Source: FlyBase gene groups

Nucleotidyltransferases (NUTF) (64):
THG, Polr1D, Csas, Tcs1, Pect, Polr2K, PolI, CG2100, cin, Polr2L, cGlr2, Polr3A, PolH, Polr2B, Polr2C, MTPAP, cGlr1, Polr3B, PolrMT, hrg, CG33331, Polr1C, CG3552, Prim1, CG46385,
Gld2, Trf4-1, Polr1B, PolE1, Papss, PNPase, Polr1A, Polr1H, PolD1, Polr2J, Cds, Uba4, Polr2E, PolZ1, Rev1, Galt, UGP, mmy, Trf4-2, Gmppb, Polr3K, mkg-p, PolA1, mRNA-cap, Flad1,
Pcyt1, PolQ, Polr2A, wisp, Polr2F, Ppat-Dpck, Polr2H, Nmnat, Polr2I, Flad2, Tailor, Pcyt2, PolG1, Fic

Diphosphosphotransferases (DPTF) (2):
Prps, CG14721

Unclassified phosphorus-containing group transferases (PCGTF-U) (21):
CG13978, bbc, Alg7, CLS, SMSr, PyK, PIG-O, CG33116, PIG-N, CG32099, CG5342, CG4907, Pss, Pis, Gnptab, CG6790, Tpt, Cpes, PGS1, PIG-G, CG7149

Kinases (KIN) (362):
Erk7, l(2)k01209, Takl2, Pvr, mei-41, Ack-like, CG17698, CG18765, CG9886, nmdyn-D6, Fak, Sk1, meng, aux, Cdk8, CG32944, p38b, Mvk, sqa, BubR1, Shark, inaC, Ak3, Mps1, Pkn,
CG9222, Cdk12, Argk1, CG11878, aurB, Hex-t2, Dyrk2, Nadk2, IKKepsilon, sax, pll, babo, p38c, Adck5, CG9498, Prp4k, Pka-C3, CG10513, Nuak, CG4629, CG31102, CG10560, IP3K2, Mulk, dop,
Wnk, CG5790, msn, CG16898, CG3544, Ror, Cmpk, Adk3, CG17528, Nrk, gskt, Papss, CG6834, CG31104, Dgkepsilon, Hex-C, FER, CG31380, Src64B, Doa, tbrd-1, Adk2, CG12147, CkIalpha, Ppat-Dpck,
sdt, Lrrk, CG14314, par-1, CG13658, Atg1, Galk, Tcs5, sev, fu, S6kII, Dolk, Btk, Pkg21D, Pi3K68D, CG9497, CG31974, lok, sti, KP78b, CG11594, Pi4KIIalpha, CHKov1, CG10550, CG5644,
Cdc7, Csk, IKKbeta, fbl, CG5757, Pka-C1, otk, Tak1, polo, Eph, Pak, CG31145, CHKov2, dco, CaMKI, Slob, CG2577, CG2004, CG8173, CG7328, aurA, AMPKalpha, fs(1)h, Hex-A, awd,
Slik, CG17010, CG34384, CG11811, Eip63E, Dsor1, CG10514, Takl1, Pink1, CG31300, Dyrk3, CG10562, CG7551, Sk2, PEK, nmo, fab1, Lk6, Pi3K92E, Myt1, fj, LIMK1, Uck, CG33301, CG31099,
pkm, Ipk1, Cdk9, rl, dnk, CG6650, Pstk, hpo, Taf1, Asator, mnb, CG3277, CASK, Pfk, CG31098, Nadk1a, Nak, Mkk4, fray, PIP5K59B, Pgk, Ddr, nonC, Argk2, CkIIalpha,
ball, CG12069, Pmvk, PIP4K, Aduk, CG3534, p38a, Gk1, Wee1, Pkc98E, Dpck, put, l(1)G0196, PNKP, tefu, CG31288, Haspin, CG3008, SRPK, CG31097, Pask, fwd, hep, Rfk, RIOK2,
Gprk2, GckIII, CG31140, sff, hppy, wit, CG11891, bt, JIL-1, Adck1, Nadk1b, Raf, Akt, Pdk, CG8565, Bub1, cbc, bsd, Gk2, Pi3K59F, CG13360, btl, Cdk2, CG4839, Pk34A,
gish, CG11893, wts, CG7236, CG2794, KP78a, SAK, CG5126, Pi4KIIIalpha, Ret, ninaC, P5CS, CG9541, CG13813, ksr, mbt, wnd, bon, CG13369, Gprk1, Cdc2rk, Pak3, Ask1, Nagk, Adk1,
tor, PhKgamma, Tie, RIOK1, Coq8, Sik3, Pfrx, Src42A, Lkb1, Sps2, MAPk-Ak2, Pkcdelta, Tao, Snrk, Abl, bsk, CG10177, niki, Pdxk, CG15543, Cdk5, CG33510, Drak, InR, Vps15,
CG12016, Ak2, Cad96Ca, CG7135, Hipk, Rok, CG31975, tkv, CG30274, CG1227, CG13659, Gcn2, CG10559, Pkc53E, Cdk4, CG31370, CG6830, CG9259, PKD, CG11892, Ipk2, Cdk1, CaMKII, Pdk1, CG33509,
CG31436, JhI-26, CG2201, nmdyn-D7, png, CG6800, CG11889, Alk, CG7094, S6KL, Cerk, CG9961, CG4945, CG6908, CG10553, cdi, CG42366, CG9962, Nek2, Sik2, Pitslre, rdgA, htl, grp, CG31751,
hop, Ip6k, Mos, Tlk, S6k, Dgk, Tssk, for, Pka-C2, trc, CG4546, sktl, CG33511, aPKC, dlg1, IP3K1, CG31087, Egfr, gek, Cdk7, mTor, CG7156, Ak1, CG3631, sgg,
CG32195, Strn-Mlck, slpr, lic, Ak6, Ack, CG8414, eas, Ire1, Srpk79D, gwl, Mekk1

Gene group: Phosphorus-containing group transferases (PCGTF)
Identifier: FBgg0001268
Parent terms: subgroup of Transferases (TRFS)
Child terms with annotated genes: Nucleotidyltransferases (NUTF) (64); Diphosphosphotransferases (DPTF) (2); Unclassified phosphorus-containing group transferases (PCGTF-U) (21); Kinases (KIN) (362)
